Organism: Mus musculus
Source: MSigDB 2026.2.Mm, Mammalian Phenotype Ontology

Members (5):
Large1, Nr2e1, Dscam, Ccnd1, Ndp

Gene list: MP_DISORGANIZED_RETINA_GANGLION_LAYER
derangement of the pattern of the innermost nuclear layer of the retina, which contains neurons that project axons through the optic nerve to the brain
Exact source: MP:0008509
